oxaloacetate transmembrane transporter activity
Mus musculus, Gene Ontology annotations

Enables the transfer of oxaloacetate, the anion of oxobutanedioic acid, from one side of a membrane to the other.

Identifier: GO:0015131
Parent terms: is a C4-dicarboxylate transmembrane transporter activity
Aspect: molecular function
Evidence codes: IBA biological aspect of ancestor; IEA electronic annotation; ISO sequence orthology; ISS sequence or structural similarity

Genes annotated directly (2):
- Slc25a10 (solute carrier family 25 (mitochondrial carrier, dicarboxylate transporter), member 10): enables, IBA
- Ucp2 (uncoupling protein 2 (mitochondrial, proton carrier)): enables, ISS; IEA; ISO
